# protein stabilization (GO:0050821)

Organism: Caenorhabditis elegans
Source: WormEnrichr library GO Biological Process GeneRIF
Set type: genes linked to the term through PubMed papers that mention both

Genes (36):
cblc-1 ccm-3 cdk-1 ctn-1 cyb-2.1 cyb-2.2 daf-16 dcap-1 dcap-2 dma-1 dsh-2 dyb-1 flcn-1 fmo-2 gck-1 haf-4 haf-9 hif-1 mig-5 mnr-1 ndc-80 par-6 paxt-1 plk-2 ptrn-1
rab-10 rad-23 sax-7 sdn-1 skn-1 slo-1 spd-3 syp-4 unc-2 unc-55 unc-62
